MTERF2 (mitochondrial transcription termination factor 2)
Homo sapiens, ChEA3 tissue library, upper GI

Content: genes co-expressed with the factor in samples of this tissue

Co-expressed genes (300):
RP11-618I10.1 TMEM270 RAB6C RP11-467I20.3 AMDHD1 TM4SF18 ZNF620 PRKAR2B ATP8A2P3 SHLD3 ZNF423 RNF25 AC104306.1 ST6GALNAC5 EEF1A1P22 RP11-10F11.4 LRRC75B TSG101 AFG1L ATXN2 MTF1 RTL6 FAAP20 RPL37P6 AFAP1L1
POLRMT ITGAE CYP27A1 ELP5 NDUFB10 ZC3H3 RP4-800G7.1 POLR2F GNAL MTND2P12 RP11-36C20.1 H4C12 MRFAP1L1 GPR137B TPP2 MTCO1P22 AMACR MDS2 KIRREL3 RP11-889L3.1 CETN2 ARNT GRM7 TRPM1 AL161905.1
RPS7P10 NUDCD2 RP11-475C16.1 CACNA1G AP2S1 AR TIMM21 RPL5P17 SNRNP25 MTFR1 LUC7L2 COPS4 TOX ATP5F1EP2 TRAPPC6A LONP2 PEX11B LY9 LIPT1 TBCEL VSX1 CLPP RPS27P29 RAB3GAP2 BCKDHB
RBMS1 RGMB RP11-192H23.4 EPC2 ZNF875 EP400P1 MCEE CCDC68 BANP EFCC1 EIF2S2P4 RFX4 EMC3 URGCP RALYL ARHGAP9 CIMIP2B RASA4B HPS3 LRRC23 AACS SYDE1 COA1 FAM86DP LURAP1L
PLPPR1 GZF1 ATRNL1 RPL37 BBS4 REPIN1 KCTD7 EAPP EIF5AL1 PDK3 HSPA12B RP11-213G2.3 APOL4 DPY19L1 EIF4E3 ANKRD35 AKR1B15 RIMKLB DCPH1 SSR3 MMGT1 SEC61G GLI3 NIPSNAP3A MAGOHB
NDUFS8 SPART RP11-43P5.1 PIN4 TIPIN CD302 SNX1 GAR1 MNAT1 SLC19A3 NSF HNRNPR AC090602.2 DPP3 DESI2 PDCD10 RPL10AP6 DLL1 YLPM1 UPB1 NAP1L1 ABITRAM RP11-402K9.1 WHR1 NMUR1
COQ5 KLK2 LRRC42 SIRPB1 BOD1 SNTG1 RP11-20O24.4 ATP5F1D ROCK2 PILRB ATOX1 FBXL3 ACSL6 ING3 MIR9-1HG RSRC2 DENND2B SUGP2 SMIM11B NUMB ARMC8 VIPR2 CFAP107 CNBP PM20D2
HAS2 MESD CYB5A HOXA2 CCDC174 BCORL1 HAUS1 GAREM2 IGBP1 PIMREG EARS2 CACNA2D2 DNER NHERF2 SMARCB1 ZFYVE21 PARP2 NANOG PCDHGA5 PPP5D1P MEAK7 MIF4GD ADTRP GTF3C6 SEM1
ARMCX2 TTC3 AMT SFXN2 UBE2A TNR TLN2 EIF6 DPY19L2P3 IPCEF1 DHX32 HNRNPLL TMEM11 FTSJ3 IFT46 PRPF31 ANKRD34A BCCIP BCOR CREB1 SAP18 ATAT1 RBM14-RBM4 RO60 SAMD14
ATR IL16 SNRNP27 RPS27A PRELID1 ZDHHC20P3 COX7A1 RP11-471J7.1 RP11-1152B5.1 GPR173 CIAO2A RBCK1 RP11-681H10.1 OSTM1 MDH1 ST6GALNAC4P1 MRPL27 RP11-365D23.2 RPL17P2 MRPL11 RPL26P19 RP11-51O6.1 RNF146 VPS35P1 NUFIP1P1
RP11-485M7.1 PJA2 PITHD1 RP4-669P10.19 CTD-2265D6.2 PRR16 ARMCX4 CAVIN2 VN1R74P TUT7 AC005307.3 HSD17B4 RAC1P5 RWDD3 GRM1 HOXB2 TM2D3 GTF2H2C CSNK1D ADAMTS12 HTR3B MRFAP1 MRPL57 FCRLA DVL3
GLIPR2 CTD-2339M3.1 SLC30A2 NDUFC1 ALDH3A2 FAM111A AIMP1 WBP4 DNAJB14 SYNE4 RPS26P4 TCEAL8 SNRPC TRIM59 GLI2 SIGLEC8 PEG10 RBM4 SLC51B CTC-359D24.3 ZNF143 TSHZ2 SERBP1P3 ZNF233 RP11-383F6.1
